KELLY
Homo sapiens, Harmonizome dataset Klijn et al., Nat. Biotechnol., 2015 Cell Line Gene Expression Profiles

Set type: cell line
Association: gene-cell line associations by differential expression of gene across cell lines
Measurement: gene expression by RNA-seq

High expression (1275):
CLPB, ADORA2A-AS1, ADORA2A, GAL3ST3, ZSCAN16-AS1, KCNH4, KLHDC8B, ICA1, MAPK8IP2, ESPL1, KIF26B, RGS5, RBFOX2, PITPNB, SLC18A2, ANKS1A, SPECC1L, ZFHX2, UBE2O, CYP3A7, DNMT3A, GAREM2, PSD, SAMD14, NACAD,
MCM2, GPRASP2, ACVR2B, APC2, ARMCX5-GPRASP2, GPR162, KLHL13, ZBED4, THOC5, JPH4, CEP44, GATA2, NCAPH2, E2F6, GNG3, EML5, RSPO1, GPR146, DHX57, MEIS3, LUC7L, BSCL2, PTPRG-AS1, CNIH2, CHRNA3,
FBXO8, WDCP, GLCCI1, GNAS, TAB1, ATXN7L2, NRXN2, HIC2, NKAIN1, DDC, IFT172, NT5DC2, GRIK5, PPP6R2, NBEA, ATL1, GTF3C2, TSSK2, SRRM3, ESS2, SYT2, FKBP1B, IP6K1, RBM14, ARF2P,
MCRIP1, PIANP, NDRG4, PHOX2A, LINC02210, DQX1, OPRL1, MIF, FBXL16, MIF-AS1, RALGDS, PRRT2, KIAA1549, NT5C3B, ZNF620, WIZ, NME1, H1-10-AS1, PDXP, MXRA8, MRPS14, ARVCF, GTF3C2-AS1, ZC3HAV1L, GRK3,
FAM222A, RBM14-RBM4, MEIS2, ZNF704, DLGAP3, C22orf39, ZFTA, ZNF512, CEP131, TRIM46, LOC100294341, ARL17A, KCNAB1, ZKSCAN2, ATP1A3, HDHD5, CABIN1, CBX8, KCNIP4, EEF1A2, KCTD17, SEPTIN5, SEPT5-GP1BB, DPF1, ZNF70,
NME1-NME2, TLCD3B, AARSD1, PCDHB10, TRMT61B, COLEC11, SLC4A8, EPAS1, CDC25A, POLD1, TRIM24, WASF1, CHRNA5, PHF14, RNFT2, SYNGR1, CSNK1E, ENTREP3, POLR3H, TTC8, RUNDC3A, SYT11, VANGL2, TMEM169, MPP2,
SUGT1P3, IP6K2, LOC729088, TMEM145, CENPO, LRRC74BNL, GTPBP1, SUPT7L, EIF4ENIF1, DUSP19, DDX17, TUBB3, TTC28, MIR4749, RBM10, DHX30, BSN, CPT1C, SMDT1, RNF216P1, SEPTIN3, SLC35E2B, KLHL17, WDR6, FAM171A2,
PLD3, ZNF74, LOC100652894, PYGM, ADNP2, TMEM51-AS1, LINC00641, RBFA, NSL1, SLC35E2A, SCAMP5, RPAP1, AMT, RND2, YWHAG, SMARCA4, MACROH2A2, KIF5A, PER1, ZC3HC1, TMEM151B, KRABD3, CELF3, SCAP, GRK5,
ANAPC11, PI4KA, PRPH, MON1A, PCBP4, ZSCAN2, LLGL1, STX1B, ZNF445, PFAS, BAP1, KCTD7, KDM6B, DOK4, MAP2, IL11RA, RTCB, FAM219A, ZNF286B, SHPRH, MAST1, GPRASP1, ZNF783, RFK, ANGEL2,
CCNJ, MTNAP1, KLHL11, EXOC3L1, CLIP3, BRD1, MLLT11, EWSR1, CDC45, CRYBB2P1, ST13, APTR, CHCHD6, EFNB3, TMEM59L, DBR1, EXO1, CBX2, MYL6B, POLDIP3, MCM5, IGF2BP1, ADCY10P1, AGBL5, SV2A,
GTF2I, SREBF2, KANSL1, GPR62, URB2, SBF1, ZNF286A, RASL10B, QDPR, ANKRD13B, NAALAD2, ZNF608, KCNN1, TRIM17, RBM20, LASP1NB, THAP7-AS1, GNAO1, FUZ, DTL, UMPS, TMEM170B, MUM1, ZBTB40, ADAM11,
PPM1E, UNC79, MIEF1, DCAF7, HDAC5, REM2, SMIM45, COA1, POLR2F, PARP1, ZNF124, DGCR8, ACTR3B, SFI1, RIMS3, PATZ1, HSD17B1, H1-10, MINDY4, RTN2, RCOR2, INTS7, CAMK2A, KIF21A, GRIN1,
CASKIN1, HIRA, LUC7L2, STRIP1, R3HCC1, KIDINS220, SMARCB1, TANC2, ACLY, ACAP3, MGC27345, PDE4C, C1QL3, MIR1306, COPS7B, UBB, CACNA2D2, PTPRN, UTP25, FASN, ZC3H7B, RTN4R, EPHB3, TMEM198, PJA1,
WDR77, METTL13, DTX3, H1-0, SMARCC1, DDR2, PES1, PLEKHM3, PTOV1, SNU13, SFPQ, CHKB-DT, SLC8A2, NMT1, ZNF670-ZNF695, POU2F1, SRGAP3, ZNF496, SGSM3, DOC2A, GTSE1, CHRNB2, SHF, MGAT5B, RPL27,
PLEKHA8, CEND1, KIF3C, SPTBN4, EIF2B5, FOXO3B, SAFB, SLC25A13, CEP170, PLCD4, TSC2, SHOX2, UBFD1, AQP1, LOC401010, RARA, GSTM2, CHEK2, NYNRIN, ATP6V1B2, LIG3, RANBP1, MORF4L2, ACO2, ARID3B,
ZNF212, SESN3, LOC220729, EMILIN1, ASCC2, ATP6V0A1, GSTM1, INMT-MINDY4, NNAT, ATP6V1G2, PPM1L, LOC284009, COLQ, GPRIN1, SNRPD3, NDUFB8, ZBTB39, MFSD11, C1QL4, YPEL2, LOC100129148, ZBTB12, MEX3A, ACE, ARL10,
CRACD, CERK, FTO, CCDC157, EP300, ZNF571-AS1, STXBP4, KLHDC3, NARF, GATA3, WDR97, ARRB2, COXFA4, LOC100507373, DHX8, NOL12, HPCA, RTL6, MAOA, KCNQ4, PDE2A, PODXL2, EP400, TTC28-AS1, SF3A1,
ERICH6, RHBDD3, TRAF3IP2-AS1, LINC01128, PNCK, RAB6B, SLC29A4, AMHR2, NDUFS7, TMEM151A, ZMIZ1, FOXK2, CCNL2, ARMC6, KPNA5, RUNDC3B, CENPV, NISCH, BAHD1, PANK4, SEPTIN8, TKTL1, PLD6, SCART1, MAPRE3,
PPRC1, CYP2D7, CCDC136, VPS33A, VAPB, ASIC1, PIAS4, ZNF738, SRRM5, GNB1, ADGRL1, EXOSC5, NCKAP5L, GRIP2, MAPK12, SNHG33, TSPAN7, DOCK3, MTFP1, HNRNPU, RPS11, ZNF428, ZNF670, FUS, MXRA7,
STAB1, USP42, MDN1, RBM28, HNRNPUL2-BSCL2, DBF4B, MATCAP1, PIMREG, TBKBP1, STARD4, DHX40, MCAT, DBN1, LRRC37A2, L3MBTL2, KCNH2, SCHIP1, FLRT1, TOP3B, TUBA1A, CPLX1, ARL4D, TMEM88, FLJ44635, ZNF513,
DACT3, DCAF15, BRSK1, DIPK1B, TTC5, FAAP100, TMEM240, IKZF4, CALM3, IPO9, LOC390806, DNAJA1, NOC2L, PDZD4, RBM4, MPST, UNK, DEDD, SOX12, TFIP11, SAP30, FBXL15, IQCJ-SCHIP1, KCNIP2, CYTH3,
DVL2, MIR636, MAPK8IP1, RFC2, CHAF1A, HEXD, NEURL4, PIK3R2, HEATR5B, MYEF2, HDGFL2, HMGA1P8, PBRM1, NPHP4, AURKAIP1, GDAP1, FAM53C, KALRN, POLR3A, CHERP, LANCL1, ADGRB2, CBX1, SMG8, KLHL29,
TIMM13, CARD9, RPS19, STAC2, GCGR, FNDC5, ADSL, KLF7, SNORA5C, MAP7D2, TUBA1B, VPS25, LDB1, REC8, DCHS1, ZNF786, TMC2, RAG2, DEF8, DHPS, PIN1, LRP3, KATNB1, ATAT1, MGAT3,
ZNF516, UBXN7, DYRK1B, SSBP4, PPIL2, GTF3C1, MED25, MAGEF1, RSBN1L, DGCR2, CCDC181, POLR3D, SYN1, PPOX, SKP2, SYP, SERHL, LRRC49, DNAJB7, CDH24, YEATS2, PRPF8, CRHR1, ZNF248, MEIS1,
RAB11FIP4, GRAMD4, BOLA3-DT, HILPDA, SCFD2, ELMOD2, GPHN, NR6A1, PRMT1, PCOLCE-AS1, UBE2J2, LOC100128416, LRCH3, PRRC2B, CCT3, FMC1, RUFY3, MSI1, SLC4A1AP, ZBTB17, NIPSNAP1, USP21, PRRC2A, ZMAT5, MIR4442,
ENO2, SEZ6L2, PRCC, NME4, ADAMTS4, CSDE1, SLC25A17, SDF2L1, B3GNT4, CBS, GNAZ, PCOLCE, DRC8, ARHGEF25, HCN3, PRH1, NLGN2, LINC01521, CDK6, DNA2, EIF4G1, QTRT1, MIR1281, GDPD1, PGAM2,
RNF44, CRKL, FSCN1, KCNIP2-AS1, GAB2, WFIKKN1, APLP1, MTCL3, NME2, ZNF714, PRPS1, CARMIL3, CENPM, PLXNA1, SNHG16, TNRC6C, KDM1A, SLC25A53, DCLRE1B, CYB561, DLG4, SNAPC3, TP53BP1, KBTBD6, SHQ1,
SMARCA5-AS1, EZH2, WDR3, SHANK3, RTEL1, STMN3, ATXN10, TEX19, TULP4, TRIM28, SMAD5-AS1, DRG1, GFOD3P, TRABD, RGS16, NOS1AP, OGFOD3, GREB1, SCN8A, MAGI2, DDX1, DIXDC1, PI4KAP2, PAQR8, BAHCC1,
STAR, SPC24, HNRNPA0, MCM10, MTMR4, SRSF7, HSBP1, SPINDOC, ZNF8, USP30, PGF, SBK1, HCFC1, USP19, C20orf96, FAM131A, POGLUT2, POTEF, HSD17B10, GNAT2, EMILIN3, SKIDA1, LOC100093631, GPS1, ZFHX3,
ATXN7L3, PHTF1, RAD54L2, SH3BP5L, NELFCD, EEFSEC, PPM1D, LOC653712, CHST15, MAML3, PTPRG, SETD1A, CAMTA1, NFYA, SSBP3, BRAT1, ACVR1B, CBARP, HEY1, FOXK1, MKS1, CTXN1, KCP, RBSN, NREP,
DICER1, ZCCHC14, AKAP6, RRP7A, VASH2, MIR4737, CYB5R5, CROCC, ZNF749, UNC5B, TUBGCP6, MRPL33, RBM19, TAF5, NAT14, E2F1, CPSF4L, CCP110, UQCR10, GOLGA2P7, RHOU, TUBB2B, EHMT2, ECE2, DDX20,
UCK2, FGF11, STRN4, XRCC2, TCF20, FBXW8, TSPYL4, NKIRAS2, ZNF821, SUZ12P1, PLEKHH3, PRR3, MED12L, LOC100128908, USP11, MAD2L1BP, TLN2, NUP42, KMT5C, MED16, RALGAPA1, DLL3, INSRR, SRP54-AS1, TCAF1,
DRP2, TAF5L, RDH12, ILF3, SERHL2, NUP133, MADD, CRELD1, CELSR2, FBXO10, KDM3B, DHX9, VWCE, KAT2A, PICK1, SATB1, ASPHD2, C19orf44, SLC41A1, C6orf163, VPS72, ADGRA2, ZNF695, VASH1, DEPDC5,
UBTF, PPAT, LIG1, FLJ22184, ZNF595, ADAM22, SMPD3, RGL4, RBX1, ANK2, PCGF1, C2orf81, GJC1, C20orf204, GGA1, LOC642423, KLHL8, RPL3, MDK, INTS11, MCM3, PLEKHO1, CIB2, KIF7, RFC3,
NEURL1, RHBDL3, DPYSL2, LOC100288162, MED28, INTS1, ZNF444, ALKBH2, LOC440300, TMEM121B, DDN, STARD4-AS1, LOC100506544, NLGN3, C1orf159, KLHL23, PARD6G-AS1, LINC00630, TEF, DCUN1D4, KCTD2, MLLT1, FBLN1, MAPT, ALMS1,
REXO1, CCDC134, SLC68A1, PFDN4, PXYLP1, GPAM, MEX3B, KIF3A, SLIT1, SCARNA13, RAF1, SLC16A1, ZNF852, RANBP17, TMOD2, POLE, CTU2, NDUFB2, SNORD88C, PLPPR2, USPL1, JARID2, GFOD2, PHOSPHO2-KLHL23, XRCC6,
GSK3B, NDUFB2-AS1, ZDHHC4, ABCC5, CYP2D6, GARNL3, PDIA6, CHFR, ZFR2, GNG4, CHD7, AKAP8L, ZNF300, BIRC5, NDUFA6, NBAS, SAFB2, ZGRF1, TCF4, NODAL, RNF208, DYNLL1, SMARCAD1, ENDOG, AUTS2,
AMPD2, ATP6V0E2, MAP1A, REEP2, CATSPERD, DNAJC18, CBLB, BLMH, LOC344967, TRMU, UNC13A, POU2F2, ATP5MC1, PAFAH1B3, KIF1B, EIF3L, ZNF775, RRP15, GPC2, AP1B1, GUSBP4, SCLY, RPS19BP1, ARF5, DNAH14,
IGSF3, MIAT, NOTCH4, ZNF112, FAM131B, KDM5B, MBTD1, FUBP1, NES, ZNF629, CCDC28B, ZNF132, PRR5, RAC3, ILF2, RRP7BP, DNAH10, ZNF235, SLC25A39, ARRDC1-AS1, RSPRY1, WDR27, TNKS, PPP2R1A, FKBP8,
ACVR2B-AS1, PARD6G, DGCR6, POGZ, MTMR7, AFMID, TSPAN9, BCL7A, ZSCAN25, SNORD84, HNRNPC, PCMTD2, HECTD2, MIR3618, MAGI1, GEM, PKNOX1, TMEM81, ZDHHC8, FOXN3, ARID1A, RAB3A, NOL9, RRP1B, LINC00265,
SEMA6A, CRTC1, CCDC106, PRR19, PCDHB14, SAMD1, ALX3, BLVRA, MIR1292, CNNM2, COX17, SMAD9, SNX32, CNOT3, EML6, FBXL19, ZNF233, RSBN1, EFTUD2, RNF185, AIRIM, FGD5, SIKE1, KAZN, RTN4RL2,
MTF2, HLTF, TEN1, AMOT, NDUFB7, ZXDC, GPN1, RNF40, ZNF512B, RPL36A-HNRNPH2, PTPN13, SCRN2, RRP9, FZD3, TBC1D24, ZNF398, PASK, NYAP1, HUS1, HDAC2, GGA3, MYO7A, BAZ1B, MDH2, LYSMD1,
CAMSAP1, SAMM50, DVL3, ZBTB34, ATP6V1G2-DDX39B, CCNF, LOC100133331, TNRC6B, ZNF48, DLG2, TMEM9, ZC3H18, KLHL25, MARCKSL1, FREY1, LINC01963, NUP205, COQ8A, STXBP5L, MTMR3, YPEL1, CEP68, RAPGEF5, PRRT3, SLC39A14,
AEN, SYNGAP1, GLYR1, TMEM51, ATG4B, DCTN4, GNRHR, COG4, TET1, ZNRF2P2, FAM168A, UBAP2L, MGA, ARMCX3-AS1, PPFIA3, PDK1, PREPL, DNAJB5, LSM7, ISYNA1, OBSCN, MED12, UQCR11, LBR, REPS1,
CNN1, BSX, DGCR6L, PUM1, FNIP2, PPIL1, NINL, HROB, MIOS, SCML2, PPP1R12B, EXTL2, ITGA2B, SLC4A1, KIF22, TRIM9, STMN1, VAMP2, DDX39B, NSMF, NUP50, ABT1, FAR2, BMS1P20, PRPF6,
TRA2B, GRIP1, DZIP3, GRIN3A, PUM2, NDUFB11, PSMD4, RAD51C, YLPM1, RBM48, LEPROTL1, ABAT, TTBK2, MRPL12, CHN1, BCL9, SNORD88B, LOC100294033, TMEM237, YWHAQ, SRCIN1, MIR590, FRS3, CKMT2, COQ10A,
NABP2, C4orf46, PACC1, MYADML2, KNTC1, STARD3NL, TUBA8, UBE3D, LOC100507656, H2AZ2, SLC24A5, BPTF, BMERB1, FKBP5, EFR3B, PHF21A, SLC2A11, JAKMIP3, MCC, ADCY5, MRPL14, ELAPOR2, ARID3A, USP13, APBB1,
MIR1909, PLA2G6, CRY2, ZNF692, CYB5D2, LOC100506551, BEND3, CUL9, EML4, ALG12, ACACA, LINC00294, C19orf48P, FAM227A, HNRNPH2, TEX14, ARL16, UBN2, MIR573, CAVIN4, ABCF3, ZFP30, REPIN1, VARS1, CDK11B,
TRRAP, PPP5C, ZFP64, RELL2, SETMAR, CHCHD2, PRR14L, SIRAL2, FLAD1, BGLAP, MIR3917, NAA38, ARMCX3, NSF, SNHG20, LOC100506674, TEDC2, HEATR6, ANP32E, GNB3, OBSL1, SETD5, NCS1, ALYREF, SRSF2,
POLA2, FHOD3, PPM1J, SRSF9, NDUFA11, PELP1, IFT122, COX8A, ADAMTS13, IGFBP2, XPNPEP3, MRPS7, POTEKP, DNAJC6, EDC3, SMARCD1, HELZ, MRTFA, ALMS1P1, RANGRF, MMS19, PLCB2, CIART, TOMM22, FANCA,
CLSTN3, RANBP3, FRMD4B, LOC100132287, POMGNT2, MIER2, TUBB, SUFU, NUDT16, ATAD3A, PTPRS, THAP7, PPT2, NEK1, PTRHD1, GGA2, CHTOP, ANKRD46, XYLB, LYN, LOC100507547, MAPK8IP3, KIRREL2, TMEFF1, MVB12B

Low expression (336):
MAPKAPK2 KCMF1 ECPAS SLC71A2 TGOLN2 RAB43 FAM120A ARMC10 MAP3K2 FAM120AOS TEP1 PTBP3 MRPL17 RREB1 COPB1 RNF103 MAN2B2 TMEM87B KLHL36 DUSP22 STX17 TUT7 MYL12B TALDO1 ZCWPW1
AP5B1 ACTR3 WDR1 SPTLC1 GTF2H1 MIR4728 UBXN4 SPOPL SLC25A43 COG5 BCAP29 PSMB8-AS1 EPHB4 MRPS5 TSGA10 TXNDC9 HMGCL TANK NAA35 CHMP1B RNH1 TMEM127 IQGAP1 MITD1 NXT2
ZDHHC23 UNC50 FUCA1 RELB ABITRAM ERP44 LOC100653247 TAF10 CBLL1 BAG5 RNF4 PRPF40A PGGHG TRAPPC4 TARS3 BFSP1 RAB3GAP1 IFITM10 DNAJC2 IL17RA WHRN MARCHF7 SLC26A1 SYPL1 PSMG2
GRAMD1C CNOT11 RXYLT1 C8orf44-SGK3 DLD DTX3L TAP2 MIR4709 STARD5 KRT10-AS1 NPC2 SIMC1 STX4 COPS6 NEK6 STAM2 STIM1 ZFYVE21 PHF11 SLC8B1 MYL12A MBD2 CIAO1 GABPB2 GNAL
YBX3 CCDC93 SPTY2D1 PARP9 NAPEPLD DGKQ SIRT3 TAP1 LOC374443 USP39 KRT10 ELOVL1 SWI5 UBE2A VMA22 TMCO4 VAPA HMBS SHFL NOTCH1 TRIM78P BET1L STT3A PARP14 ARFIP2
MEPCE TXNDC12 CRIPAK MYC IL1RAP FUCA2 LOC100506518 NAMPT ZP3 ACCS TSLIG2 WHAMM RNF181 ALG2 WARS1 IDUA F11R PRKAG1 LRRCC1 DLGAP1-AS1 ACOT9 IFIH1 MYO1E LOC648987 UHMK1
LRRC56 TES COTL1 DNAJC25 ARL5A ITPR3 BBOF1 CCNO HLA-F STYX SETD3 ERBB2 HTATIP2 LDAF1 IL16 PSMD14 TMEM267 TMEM9B LOC100049716 NOTCH2NLA MMADHC C1GALT1C1 EIF5B B4GALT1 FKBP15
AKIP1 NHSL1-AS1 ARRDC2 SLC35A2 TAPBP TPP1 INVS ORC5 TMEM131 PRICKLE3 DRD4 MVP FGFRL1 SERINC3 DNAH11 STX18 CDHR5 PERP MPPE1 RHOG BTBD10 COQ10B CDC14B SP140 TNIP2
PMPCB C2orf68 LOC283335 MBOAT1 PTPN2 IRAK4 C7orf25 GNPTAB LMAN2L DUS4L VDR CTBP1-DT MTLN H6PD ACTR1B NOTCH2 TRIM25 SASH1 CLIP1 CARINH GINM1 PRKRIP1 TAFAZZIN AMMECR1L CMPK1
PSMA1 LITAF FAM3A DNAH6 ERLEC1 TRIM56 GSDMD PABIR1 HLA-E RINT1 IWS1 ZBED5-AS1 PTPN18 EFCAB14 LOC153684 MICB PSMC2 SLC35F5 PTCD3 RNF103-CHMP3 SIAE PRXL2C PLAAT3 SRPRA PSME1
RNF141 ANGPTL6 FAM111A NBPF10 FXYD5 DNAAF4-CCPG1 PKP4 DRAM1 CAPN12 CSRP1 KLF2 IL10RB PSMB8 RNF135 LATS2 PPP2R5C CFLAR PIGG TNFAIP3 NMNAT1 ZNF277 CASP8 UNC93B1 SLC44A1 FAM91A1
PPP2R5A IL4R TEX56P PLEKHF2 INIP VANGL1 DNASE1L1 LOC100630923 CINP SPRYD3 S100A10 TRIM21 MISFA COA8 TDRD7 PLEKHB2 FYRD1 CD99 MEF2B MPZL3 LIMS1 CCPG1 NIFK SAMD9 UST
RIC8A NOP14-AS1 ILK BAIAP2L1 FAM86EP SLC16A13 LAMP2 TRAM1 TXNDC11 SLC17A5 STXBP3 ESAM F8 MTM1 CDCA7L SPECC1 SP100 CUX1 APOL6 HMGA1P4 ZNG1B NIPAL1 ADGRE5 CCDC191 PFKFB3
NHSL1 TRIM5 HLA-DMA NUCB2 MOB1A ABHD11 IFIT3 IRF1 ECI2 CASP4 UEVLD
